Organism: Rattus norvegicus
Source: Rat Genome Database disease ontology annotations
Evidence codes: ISO sequence orthology; ISS sequence or structural similarity

Genes annotated directly (1):
- Rnf168 (ring finger protein 168): ISO from CTD; ISO from OMIM; ISO from ClinVar PMID:17940005; 1 more

Disease: Riddle syndrome
A syndrome that is characterized by increased radiosensitivity, immunodeficiency, mild motor control and learning difficulties, facial dysmorphism, and short stature, and that has material basis in homozygous or compound heterozygous mutation in the ring finger protein 168 (RNF168) gene on chromosome 3q29.
Identifier: DOID:0090113
Synonyms: radiosensitivity-immunodeficiency-dysmorphic features-learning difficulties syndrome; RIDL; RNF168 deficiency; RNF168-related condition
Parent terms: is a autosomal recessive disease; is a syndrome; is a primary immunodeficiency disease; is a learning disability; is a Craniofacial Abnormalities
